# zf-C2H2

Organism: Saccharomyces cerevisiae
Source: YeastEnrichr library Pfam Domains 2019
Set type: genes whose proteins contain a domain or belong to a family

Genes (19):
ZAP1, FZF1, MIG2, MSN2, ADR1, MSN4, SWI5, AZF1, ACE2, MET32, PZF1, RPH1, MIG1, CRZ1, RIM101, MIG3, RGM1, MET31, TDA9
